# Hsp70 protein binding (GO:0030544)

Organism: Mus musculus
Source: miEAA, GO Annotations indirect mature

microRNAs (82):
- mmu-miR-5130
- mmu-miR-3057-5p
- mmu-miR-222-3p
- mmu-miR-668-3p
- mmu-miR-759
- mmu-miR-28b
- mmu-miR-380-3p
- mmu-miR-1927
- mmu-miR-412-3p
- mmu-miR-873a-5p
- mmu-miR-674-5p
- mmu-miR-3093-3p
- mmu-miR-3087-3p
- mmu-miR-709
- mmu-miR-503-5p
- mmu-miR-425-5p
- mmu-miR-26a-5p
- mmu-miR-10a-3p
- mmu-miR-21a-3p
- mmu-miR-5135
- mmu-miR-378a-3p
- mmu-miR-134-5p
- mmu-miR-7a-5p
- mmu-miR-362-3p
- mmu-miR-7b-5p
- mmu-miR-1199-5p
- mmu-miR-466p-3p
- mmu-miR-1983
- mmu-miR-1968-5p
- mmu-miR-301b-3p
- mmu-miR-876-5p
- mmu-miR-324-3p
- mmu-miR-3102-3p
- mmu-miR-3473d
- mmu-miR-3089-5p
- mmu-miR-129-2-3p
- mmu-miR-124-3p
- mmu-miR-221-3p
- mmu-miR-466b-3p
- mmu-miR-155-3p
- mmu-miR-129-1-3p
- mmu-miR-340-5p
- mmu-miR-7a-2-3p
- mmu-miR-9-5p
- mmu-miR-466i-3p
- mmu-miR-1192
- mmu-miR-1897-5p
- mmu-miR-3082-5p
- mmu-miR-466m-3p
- mmu-miR-1b-5p
- mmu-miR-1896
- mmu-miR-27a-5p
- mmu-miR-467a-5p
- mmu-miR-466o-3p
- mmu-miR-298-5p
- mmu-miR-292a-3p
- mmu-miR-122-5p
- mmu-miR-28c
- mmu-miR-23a-3p
- mmu-miR-3085-3p
- mmu-miR-509-5p
- mmu-miR-290a-3p
- mmu-miR-129-5p
- mmu-miR-717
- mmu-miR-24-3p
- mmu-miR-3064-5p
- mmu-miR-3069-3p
- mmu-miR-362-5p
- mmu-miR-17-5p
- mmu-miR-329-3p
- mmu-miR-223-3p
- mmu-miR-665-3p
- mmu-miR-466c-3p
- mmu-miR-3095-3p
- mmu-miR-181a-5p
- mmu-miR-495-3p
- mmu-miR-1195
- mmu-miR-3097-3p
- mmu-miR-7a-1-3p
- mmu-miR-541-5p
- mmu-miR-30e-5p
- mmu-miR-27a-3p
